Organism: Mus musculus
Source: Alliance of Genome Resources disease annotations
Evidence codes: IEA electronic annotation; TAS traceable author statement

Associated genes (4):
- Brd2 (bromodomain containing 2): implicated via orthology, IEA based on BRD2 (Hsa)
- Clcn2 (chloride channel, voltage-sensitive 2): implicated via orthology, IEA based on CLCN2 (Hsa)
- Efhc1 (EF-hand domain (C-terminal) containing 1): implicated, TAS (Efhc1<tm1Kzy>) PMID:19147686 | implicated via orthology, IEA based on EFHC1 (Hsa)
- Prkd1 (protein kinase D1): implicated, TAS (Prkd1<em1Dlp>) PMID:33904160

Further genes annotated to more specific terms (1):
Cilk1

Disease: juvenile myoclonic epilepsy
A adolescence-adult electroclinical syndrome that is characterized by brief, involuntary twitching of a muscle or a group of muscles (myoclonus) early in the morning with onset between 12 and 18 years.
Identifier: DOID:4890
Synonyms: Adolescent Myoclonic Epilepsies; Adolescent Myoclonic Epilepsy; EJM; impulsive petit mal; Impulsive Petit Mal Epilepsy; Janz Impulsive Petit Mal
Parent terms: is a adolescence-adult electroclinical syndrome; is a Myoclonic Epilepsies
Child terms with annotated genes: juvenile myoclonic epilepsy 10 (1)
